# pretubular aggregate

Organism: Mus musculus
Source: Alliance of Genome Resources curated wild-type expression
Aspect: anatomical structure

Genes expressed here (84):
- Pax8 (paired box 8): (TS23, immunohistochemistry) PMID:29449451; (TS20, RNA in situ) PMID:7990960; 2 more
- Ltbp1 (latent transforming growth factor beta binding protein 1): (TS23, RNA in situ); (TS21, RNA in situ)
- Tgfbi (transforming growth factor, beta induced): (TS23, RNA in situ)
- Wfdc2 (WAP four-disulfide core domain 2): (TS23, RNA in situ)
- Hoxa10 (homeobox A10): (TS23, RNA in situ); (TS20, RNA in situ)
- Lhx1 (LIM homeobox protein 1): (TS25, RNA in situ); (TS23, RNA in situ); 1 more
- S1pr3 (sphingosine-1-phosphate receptor 3): (TS21, RNA in situ)
- Erbb2 (erb-b2 receptor tyrosine kinase 2): (TS24, immunohistochemistry) PMID:7887448
- Greb1 (gene regulated by estrogen in breast cancer protein): (TS23, RNA in situ)
- Sall1 (spalt like transcription factor 1): (TS23, RNA in situ)
- Wnt4 (WNT family member 4): (TS25, RNA in situ); (TS23, RNA in situ) PMID:21963425; 11 more
- Sim1 (single-minded family bHLH transcription factor 1): (TS23, RNA in situ) PMID:16545622
- Elavl1 (ELAV like RNA binding protein 1): (TS23, RNA in situ)
- Slc32a1 (solute carrier family 32 (GABA vesicular transporter), member 1): (TS23, RNA in situ)
- Cdh4 (cadherin 4): (TS20, immunohistochemistry) PMID:9224674; (TS25, immunohistochemistry) PMID:9224674; 2 more
- Itga8 (integrin alpha 8): (TS21, immunohistochemistry) PMID:9054500
- Rem1 (rad and gem related GTP binding protein 1): (TS23, RNA in situ)
- Ctnnb1 (catenin beta 1): (TS21, immunohistochemistry) PMID:18358465; (TS23, immunohistochemistry) PMID:18358465
- Lgr6 (leucine-rich repeat-containing G protein-coupled receptor 6): (TS20, knock-in reporter) PMID:33848015; (TS21, knock-in reporter) PMID:33848015; 1 more
- Ncam1 (neural cell adhesion molecule 1): (TS27, immunohistochemistry) PMID:27542690
- Six2 (sine oculis-related homeobox 2): (TS23, immunohistochemistry) PMID:21963425; (TS23, immunohistochemistry) PMID:29449449; 4 more
- 5730407O05Rik (RIKEN cDNA 5730407O05 gene): (TS23, RNA in situ)
- Npy (neuropeptide Y): (TS23, RNA in situ)
- Podxl2 (podocalyxin-like 2): (TS27, immunohistochemistry) PMID:27542690
- Myc (Myc proto-oncogene, bHLH transcription factor): (TS23, RNA in situ)
- Stard4 (StAR related lipid transfer domain containing 4): (TS23, RNA in situ)
- Id2 (inhibitor of DNA binding 2): (TS23, RNA in situ)
- Eya4 (EYA transcriptional coactivator and phosphatase 4): (TS23, RNA in situ)
- Gpr176 (G protein-coupled receptor 176): (TS23, RNA in situ)
- Id3 (inhibitor of DNA binding 3): (TS23, RNA in situ)
- Col23a1 (collagen, type XXIII, alpha 1): (TS23, RNA in situ)
- Vcan (versican): (TS23, RNA in situ)
- Wt1 (WT1 transcription factor): (TS22, RNA in situ) PMID:8117616; (TS23, immunohistochemistry) PMID:18618131; 6 more
- Gpc3 (glypican 3): (TS23, RNA in situ)
- Ano1 (anoctamin 1, calcium activated chloride channel): (TS23, RNA in situ)
- Sncaip (synuclein, alpha interacting protein (synphilin)): (TS23, RNA in situ)
- Bach2os (BTB and CNC homology 2, opposite strand): (TS23, RNA in situ)
- Prkci (protein kinase C, iota): (TS27, immunohistochemistry) PMID:27542690
- Cyp1b1 (cytochrome P450, family 1, subfamily b, polypeptide 1): (TS23, RNA in situ)
- Cd2ap (CD2-associated protein): (TS25, immunohistochemistry) PMID:18177421
- Nampt (nicotinamide phosphoribosyltransferase): (TS23, RNA in situ)
- CJ186046Rik (Riken cDNA CJ186046 gene): (TS23, RNA in situ)
- Kif5c (kinesin family member 5C): (TS21, RNA in situ)
- Gpc1 (glypican 1): (TS21, immunohistochemistry) PMID:9438425
- Gulp1 (GULP, engulfment adaptor PTB domain containing 1): (TS21, RNA in situ)
- Rspo1 (R-spondin 1): (TS21, RNA in situ)
- Gja1 (gap junction protein, alpha 1): (TS23, RNA in situ)
- Nuak1 (NUAK family, SNF1-like kinase, 1): (TS26, RNA in situ)
- Dkk1 (dickkopf WNT signaling pathway inhibitor 1): (TS23, RNA in situ)
- Gm3134 (predicted gene 3134): (TS23, RNA in situ)
- Mir9-2hg (Mir9-2 host gene): (TS23, RNA in situ)
- Dll1 (delta like canonical Notch ligand 1): (TS23, RNA in situ)
- Ctxn3 (cortexin 3): (TS21, RNA in situ)
- Egr1 (early growth response 1): (TS23, RNA in situ)
- Meis1 (Meis homeobox 1): (TS23, RNA in situ)
- Cited1 (Cbp/p300-interacting transactivator with Glu/Asp-rich carboxy-terminal domain 1): (TS23, immunohistochemistry) PMID:17615577
- Svopl (SV2 related protein homolog (rat)-like): (TS23, RNA in situ)
- Bmp2 (bone morphogenetic protein 2): (TS21, RNA in situ) PMID:9056639; (TS23, RNA in situ)
- Rapgef5 (Rap guanine nucleotide exchange factor (GEF) 5): (TS23, RNA in situ) PMID:31163262; (TS22, RNA in situ) PMID:31163262; 2 more
- Phf19 (PHD finger protein 19): (TS27, RNA in situ)
- Pou3f1 (POU domain, class 3, transcription factor 1): (TS23, RNA in situ)
- Sox11 (SRY (sex determining region Y)-box 11): (TS20, RNA in situ) PMID:23559562; (TS26, RNA in situ) PMID:23559562
- Adcy8 (adenylate cyclase 8): (TS23, RNA in situ)
- Casp4 (caspase 4, apoptosis-related cysteine peptidase): (TS23, RNA in situ)
- Tmem100 (transmembrane protein 100): (TS27, RNA in situ); (TS23, RNA in situ)
- Dzip1 (DAZ interacting protein 1): (TS23, RNA in situ)
- Khsrp (KH-type splicing regulatory protein): (TS23, RNA in situ)
- Etv4 (ets variant 4): (TS23, RNA in situ)
- Crym (crystallin, mu): (TS25, RNA in situ); (TS27, RNA in situ)
- Hoxc8 (homeobox C8): (TS23, RNA in situ)
- Bcl2 (B cell leukemia/lymphoma 2): (TS20, immunohistochemistry) PMID:8030757
- Hoxa11 (homeobox A11): (TS23, RNA in situ)
- C1qbp (complement component 1, q subcomponent binding protein): (TS23, RNA in situ)
- Eya1 (EYA transcriptional coactivator and phosphatase 1): (TS23, RNA in situ); (TS27, RNA in situ)
- Ptch1 (patched 1): (TS27, RNA in situ)
- Jag1 (jagged 1): (TS23, RNA in situ)
- Ccnd1 (cyclin D1): (TS23, RNA in situ)
- Hs3st3b1 (heparan sulfate (glucosamine) 3-O-sulfotransferase 3B1): (TS21, RNA in situ)
- Ccdc86 (coiled-coil domain containing 86): (TS23, RNA in situ)
- Pdgfc (platelet-derived growth factor, C polypeptide): (TS20, RNA in situ) PMID:10960785; (TS23, RNA in situ) PMID:10960785
- Baz2a (bromodomain adjacent to zinc finger domain, 2A): (TS23, RNA in situ)
- Id1 (inhibitor of DNA binding 1, HLH protein): (TS23, RNA in situ)
- Prickle2 (prickle planar cell polarity protein 2): (TS21, RNA in situ)
- Tes (testin LIM domain protein): (TS23, RNA in situ)

Identifier: EMAPA:27673
Parent terms: part of metanephros; part of nephrogenic zone
